# subplasmalemmal coating

Organism: Mus musculus
Source: Gene Ontology annotations
Aspect: cellular component
Evidence codes: ISO sequence orthology

Electron dense material observed coating the cytoplasmic face of the plasma membrane in certain regions of a neuron, e.g., the axon initial segment; the nodal membrane at the Node of Ranvier.

Genes annotated directly (1):
- Cabp1 (calcium binding protein 1): located in, ISO

Identifier: GO:0044280
Parent terms: is a cellular anatomical structure; part of extrinsic component of cytoplasmic side of plasma membrane
